# positive regulation of protein localization to plasma membrane (GO:1903078)

Organism: Homo sapiens
Source: miEAA, GO Annotations indirect mature

microRNAs (840):
hsa-miR-219b-3p, hsa-miR-4457, hsa-miR-92a-1-5p, hsa-miR-548aq-3p, hsa-miR-378b, hsa-miR-548k, hsa-miR-6501-5p, hsa-miR-6877-5p, hsa-miR-5787, hsa-miR-1343-3p, hsa-miR-2392, hsa-miR-3145-5p, hsa-miR-8485, hsa-miR-4308, hsa-miR-888-3p, hsa-miR-4295, hsa-miR-3065-3p, hsa-miR-6842-3p, hsa-miR-378i, hsa-miR-5011-5p, hsa-miR-424-3p, hsa-miR-5588-5p, hsa-miR-3133, hsa-miR-383-3p, hsa-miR-6828-5p,
hsa-miR-924, hsa-miR-8075, hsa-miR-4645-3p, hsa-miR-30e-5p, hsa-miR-7854-3p, hsa-miR-3615, hsa-miR-218-5p, hsa-miR-3658, hsa-miR-3178, hsa-miR-128-2-5p, hsa-miR-5087, hsa-let-7f-5p, hsa-miR-6499-5p, hsa-miR-6808-5p, hsa-miR-134-5p, hsa-let-7a-5p, hsa-miR-6124, hsa-miR-1233-5p, hsa-miR-143-5p, hsa-miR-6824-3p, hsa-miR-618, hsa-miR-4728-5p, hsa-miR-204-3p, hsa-miR-218-1-3p, hsa-miR-6832-3p,
hsa-miR-548az-5p, hsa-miR-7162-3p, hsa-miR-378h, hsa-miR-190a-3p, hsa-miR-589-3p, hsa-miR-3140-5p, hsa-miR-1262, hsa-miR-875-5p, hsa-miR-493-3p, hsa-miR-1252-3p, hsa-miR-6764-5p, hsa-miR-520c-3p, hsa-miR-765, hsa-let-7g-5p, hsa-miR-6781-5p, hsa-miR-6894-5p, hsa-miR-508-5p, hsa-miR-34a-5p, hsa-miR-922, hsa-miR-4786-5p, hsa-miR-4649-5p, hsa-miR-4761-3p, hsa-miR-657, hsa-miR-378a-3p, hsa-miR-29b-3p,
hsa-miR-494-3p, hsa-miR-6813-3p, hsa-miR-632, hsa-miR-98-5p, hsa-miR-4632-5p, hsa-miR-4432, hsa-miR-377-3p, hsa-miR-505-5p, hsa-miR-4729, hsa-miR-6735-5p, hsa-miR-3978, hsa-let-7b-3p, hsa-miR-588, hsa-miR-16-1-3p, hsa-miR-4496, hsa-miR-7110-3p, hsa-miR-1229-5p, hsa-miR-200b-3p, hsa-miR-4701-5p, hsa-miR-192-3p, hsa-miR-504-3p, hsa-miR-4509, hsa-miR-6879-5p, hsa-miR-196b-5p, hsa-miR-3938,
hsa-miR-3187-5p, hsa-miR-4288, hsa-miR-548j-3p, hsa-miR-654-3p, hsa-miR-6830-3p, hsa-miR-186-5p, hsa-miR-17-3p, hsa-miR-3662, hsa-miR-3617-5p, hsa-miR-4524a-5p, hsa-miR-3911, hsa-miR-6514-3p, hsa-miR-4768-5p, hsa-miR-764, hsa-miR-4689, hsa-miR-2117, hsa-miR-655-3p, hsa-miR-5699-5p, hsa-miR-6791-5p, hsa-miR-219a-2-3p, hsa-miR-30b-5p, hsa-miR-4638-3p, hsa-miR-22-3p, hsa-miR-6785-5p, hsa-miR-4526,
hsa-miR-938, hsa-miR-302e, hsa-miR-223-3p, hsa-miR-4709-5p, hsa-miR-423-3p, hsa-miR-488-5p, hsa-miR-4744, hsa-miR-6835-3p, hsa-miR-3185, hsa-let-7d-5p, hsa-miR-7703, hsa-miR-204-5p, hsa-miR-4256, hsa-miR-8054, hsa-miR-3605-5p, hsa-miR-6792-3p, hsa-miR-5197-3p, hsa-miR-5006-5p, hsa-miR-3972, hsa-miR-939-3p, hsa-miR-495-3p, hsa-miR-520d-5p, hsa-miR-6503-5p, hsa-miR-6809-3p, hsa-miR-6871-3p,
hsa-miR-6878-5p, hsa-miR-19a-3p, hsa-miR-548al, hsa-miR-4498, hsa-miR-219a-5p, hsa-miR-6778-3p, hsa-miR-4649-3p, hsa-miR-520a-3p, hsa-miR-6893-5p, hsa-miR-8069, hsa-miR-369-3p, hsa-miR-93-5p, hsa-miR-181c-5p, hsa-miR-4254, hsa-miR-3622b-5p, hsa-miR-4441, hsa-miR-125a-5p, hsa-miR-637, hsa-miR-6503-3p, hsa-miR-216b-3p, hsa-miR-145-5p, hsa-miR-30c-5p, hsa-miR-4646-5p, hsa-miR-4289, hsa-miR-708-5p,
hsa-miR-5580-3p, hsa-miR-4650-3p, hsa-miR-4680-5p, hsa-miR-6501-3p, hsa-miR-302c-5p, hsa-miR-6837-5p, hsa-miR-548aw, hsa-miR-378f, hsa-miR-6811-3p, hsa-miR-1273h-5p, hsa-miR-7113-3p, hsa-miR-98-3p, hsa-miR-3910, hsa-miR-6729-5p, hsa-miR-6728-3p, hsa-miR-548ae-3p, hsa-miR-4690-3p, hsa-miR-631, hsa-miR-526b-3p, hsa-miR-5187-5p, hsa-miR-3190-5p, hsa-miR-324-3p, hsa-miR-4317, hsa-miR-545-3p, hsa-miR-3925-3p,
hsa-miR-3675-3p, hsa-miR-5698, hsa-miR-4789-5p, hsa-miR-4284, hsa-miR-3920, hsa-miR-2053, hsa-miR-103a-3p, hsa-miR-4469, hsa-miR-1255b-5p, hsa-miR-496, hsa-miR-5683, hsa-miR-3941, hsa-miR-615-3p, hsa-miR-4434, hsa-miR-20a-5p, hsa-miR-4282, hsa-miR-3158-5p, hsa-miR-3690, hsa-miR-4480, hsa-miR-3145-3p, hsa-miR-7977, hsa-miR-6749-3p, hsa-miR-4266, hsa-miR-6511a-5p, hsa-miR-6513-5p,
hsa-miR-766-5p, hsa-miR-5685, hsa-miR-183-3p, hsa-miR-26a-5p, hsa-miR-6778-5p, hsa-miR-548aj-3p, hsa-miR-670-3p, hsa-miR-221-3p, hsa-miR-548u, hsa-miR-6840-3p, hsa-miR-4668-5p, hsa-miR-7856-5p, hsa-miR-5692b, hsa-miR-342-3p, hsa-miR-4252, hsa-miR-149-3p, hsa-miR-4793-5p, hsa-miR-4290, hsa-miR-302d-5p, hsa-miR-524-5p, hsa-miR-4720-5p, hsa-miR-5192, hsa-miR-3652, hsa-miR-6756-5p, hsa-miR-6884-5p,
hsa-miR-583, hsa-miR-519c-3p, hsa-miR-29b-1-5p, hsa-miR-7845-5p, hsa-miR-3682-3p, hsa-miR-4691-5p, hsa-miR-4763-3p, hsa-miR-215-5p, hsa-miR-6762-5p, hsa-miR-766-3p, hsa-miR-129-5p, hsa-miR-381-3p, hsa-miR-6746-5p, hsa-miR-24-3p, hsa-miR-548am-3p, hsa-miR-5000-3p, hsa-miR-5689, hsa-miR-1228-3p, hsa-miR-486-3p, hsa-miR-432-5p, hsa-miR-130b-3p, hsa-miR-6744-5p, hsa-miR-3646, hsa-miR-4635, hsa-miR-513b-5p,
hsa-miR-330-5p, hsa-miR-877-5p, hsa-miR-3688-5p, hsa-miR-9-5p, hsa-miR-6852-5p, hsa-miR-6790-3p, hsa-miR-4736, hsa-miR-5688, hsa-miR-519d-5p, hsa-miR-4502, hsa-miR-331-3p, hsa-miR-378a-5p, hsa-miR-7160-5p, hsa-miR-4697-3p, hsa-miR-6779-5p, hsa-miR-660-5p, hsa-miR-20b-5p, hsa-miR-6769b-5p, hsa-miR-4790-3p, hsa-miR-4643, hsa-miR-6780a-5p, hsa-miR-6892-3p, hsa-miR-6736-5p, hsa-miR-4436b-3p, hsa-miR-7106-5p,
hsa-miR-151a-3p, hsa-miR-6844, hsa-miR-4446-5p, hsa-miR-99a-5p, hsa-miR-4755-3p, hsa-miR-195-5p, hsa-miR-96-5p, hsa-miR-6833-3p, hsa-miR-18a-5p, hsa-miR-8064, hsa-miR-1253, hsa-miR-4423-5p, hsa-miR-126-3p, hsa-miR-7161-3p, hsa-miR-7843-5p, hsa-miR-4639-5p, hsa-miR-23b-3p, hsa-miR-4500, hsa-miR-548aj-5p, hsa-miR-1286, hsa-miR-185-5p, hsa-miR-4701-3p, hsa-miR-6799-5p, hsa-miR-486-5p, hsa-miR-6126,
hsa-miR-135a-5p, hsa-miR-4445-3p, hsa-miR-3942-3p, hsa-miR-3945, hsa-miR-3929, hsa-miR-940, hsa-miR-302a-5p, hsa-miR-644a, hsa-miR-1287-5p, hsa-miR-141-3p, hsa-miR-6783-3p, hsa-miR-2909, hsa-miR-376c-3p, hsa-miR-6891-5p, hsa-miR-1301-3p, hsa-miR-378d, hsa-miR-150-5p, hsa-miR-3924, hsa-miR-651-3p, hsa-miR-382-3p, hsa-miR-548s, hsa-miR-3691-3p, hsa-miR-647, hsa-miR-4735-3p, hsa-miR-665,
hsa-miR-1293, hsa-miR-5703, hsa-miR-125a-3p, hsa-miR-3913-5p, hsa-miR-548x-5p, hsa-miR-3187-3p, hsa-miR-487a-3p, hsa-miR-6891-3p, hsa-miR-5684, hsa-miR-450a-1-3p, hsa-miR-449b-3p, hsa-miR-642b-5p, hsa-miR-298, hsa-miR-4313, hsa-miR-302b-5p, hsa-miR-6894-3p, hsa-miR-1202, hsa-miR-15a-5p, hsa-miR-411-5p, hsa-let-7i-5p, hsa-miR-181a-5p, hsa-miR-199a-3p, hsa-miR-4452, hsa-miR-7160-3p, hsa-miR-6883-5p,
hsa-miR-302c-3p, hsa-miR-100-5p, hsa-miR-26a-1-3p, hsa-miR-6077, hsa-miR-345-3p, hsa-miR-429, hsa-miR-3665, hsa-miR-7-5p, hsa-miR-449c-5p, hsa-miR-548av-3p, hsa-miR-6814-5p, hsa-miR-1185-5p, hsa-miR-6812-3p, hsa-miR-7852-3p, hsa-miR-4483, hsa-miR-3713, hsa-miR-4780, hsa-miR-603, hsa-miR-7150, hsa-miR-3679-5p, hsa-miR-6731-5p, hsa-miR-4294, hsa-miR-2861, hsa-miR-599, hsa-miR-326,
hsa-miR-4696, hsa-miR-197-3p, hsa-miR-1255a, hsa-miR-625-3p, hsa-miR-128-1-5p, hsa-miR-3928-3p, hsa-let-7a-3p, hsa-miR-7-1-3p, hsa-miR-4253, hsa-miR-769-5p, hsa-miR-5589-5p, hsa-miR-6895-5p, hsa-miR-211-3p, hsa-miR-188-5p, hsa-miR-5001-5p, hsa-miR-548ah-5p, hsa-miR-3613-3p, hsa-miR-3927-3p, hsa-miR-3120-3p, hsa-miR-138-5p, hsa-miR-4690-5p, hsa-miR-4723-5p, hsa-miR-1910-5p, hsa-miR-376a-3p, hsa-miR-4793-3p,
hsa-miR-3122, hsa-miR-4667-3p, hsa-miR-1238-3p, hsa-miR-25-3p, hsa-miR-133b, hsa-miR-27a-3p, hsa-miR-6806-5p, hsa-miR-6073, hsa-miR-302b-3p, hsa-miR-6808-3p, hsa-miR-8085, hsa-miR-365b-3p, hsa-miR-3925-5p, hsa-miR-545-5p, hsa-miR-155-5p, hsa-miR-5692c, hsa-miR-129-2-3p, hsa-miR-197-5p, hsa-miR-206, hsa-miR-193b-3p, hsa-miR-6512-3p, hsa-miR-6794-5p, hsa-miR-5195-3p, hsa-miR-4493, hsa-miR-519d-3p,
hsa-miR-6757-5p, hsa-miR-4787-5p, hsa-miR-500b-3p, hsa-miR-5695, hsa-miR-1910-3p, hsa-miR-548ah-3p, hsa-miR-1-5p, hsa-miR-519b-3p, hsa-miR-378e, hsa-miR-542-5p, hsa-miR-365a-3p, hsa-miR-4478, hsa-miR-5189-5p, hsa-miR-2682-5p, hsa-miR-4435, hsa-miR-548g-3p, hsa-miR-4796-3p, hsa-miR-6771-3p, hsa-miR-6859-3p, hsa-miR-4255, hsa-let-7f-1-3p, hsa-miR-4695-5p, hsa-miR-6081, hsa-miR-8060, hsa-miR-758-3p,
hsa-miR-320a-3p, hsa-miR-1249-5p, hsa-miR-4499, hsa-miR-6773-5p, hsa-miR-4514, hsa-miR-10a-5p, hsa-miR-4492, hsa-miR-7973, hsa-miR-30c-2-3p, hsa-miR-6838-5p, hsa-miR-1233-3p, hsa-miR-186-3p, hsa-miR-4713-5p, hsa-miR-125b-2-3p, hsa-miR-27b-3p, hsa-miR-6766-5p, hsa-miR-6745, hsa-miR-548g-5p, hsa-miR-497-5p, hsa-miR-3189-3p, hsa-miR-619-5p, hsa-miR-346, hsa-miR-4422, hsa-miR-6734-3p, hsa-miR-6824-5p,
hsa-miR-4672, hsa-miR-3192-3p, hsa-miR-7161-5p, hsa-miR-887-5p, hsa-let-7e-5p, hsa-miR-3121-5p, hsa-miR-542-3p, hsa-miR-329-3p, hsa-miR-664a-3p, hsa-miR-520h, hsa-miR-335-5p, hsa-miR-532-3p, hsa-miR-5089-5p, hsa-miR-146a-5p, hsa-miR-4685-5p, hsa-miR-6724-5p, hsa-miR-4747-5p, hsa-miR-4270, hsa-miR-6831-5p, hsa-miR-132-3p, hsa-miR-6783-5p, hsa-miR-6825-5p, hsa-miR-3130-5p, hsa-miR-1227-5p, hsa-miR-4458,
hsa-miR-362-3p, hsa-miR-372-3p, hsa-miR-6083, hsa-miR-4425, hsa-miR-3689c, hsa-miR-127-5p, hsa-miR-6506-5p, hsa-miR-488-3p, hsa-miR-3919, hsa-miR-3667-3p, hsa-miR-142-3p, hsa-miR-93-3p, hsa-miR-4512, hsa-miR-762, hsa-miR-518c-5p, hsa-let-7c-5p, hsa-miR-1225-3p, hsa-miR-122-5p, hsa-miR-1197, hsa-miR-23a-3p, hsa-miR-4463, hsa-miR-6072, hsa-miR-4680-3p, hsa-miR-4773, hsa-miR-4258,
hsa-miR-181d-5p, hsa-miR-4731-5p, hsa-miR-301a-3p, hsa-miR-4786-3p, hsa-miR-3130-3p, hsa-miR-130a-3p, hsa-miR-203a-3p, hsa-miR-4763-5p, hsa-miR-375-3p, hsa-miR-642a-5p, hsa-miR-15b-5p, hsa-miR-1250-3p, hsa-miR-4684-3p, hsa-miR-92a-3p, hsa-miR-422a, hsa-miR-548f-5p, hsa-miR-448, hsa-miR-192-5p, hsa-miR-200a-3p, hsa-miR-6769a-3p, hsa-miR-8063, hsa-miR-29c-3p, hsa-miR-31-5p, hsa-miR-6754-5p, hsa-miR-29a-3p,
hsa-miR-548av-5p, hsa-miR-202-3p, hsa-miR-3926, hsa-miR-484, hsa-miR-4307, hsa-miR-143-3p, hsa-miR-5003-5p, hsa-miR-4262, hsa-miR-19b-3p, hsa-miR-4531, hsa-miR-6870-5p, hsa-miR-2276-5p, hsa-miR-3132, hsa-miR-4477a, hsa-miR-378c, hsa-miR-451a, hsa-miR-4758-3p, hsa-miR-9500, hsa-miR-4670-5p, hsa-miR-1183, hsa-miR-4482-5p, hsa-miR-5590-3p, hsa-miR-646, hsa-miR-1207-5p, hsa-miR-181b-5p,
hsa-miR-7843-3p, hsa-miR-6788-5p, hsa-miR-4762-3p, hsa-miR-4466, hsa-miR-105-5p, hsa-miR-4692, hsa-miR-421, hsa-miR-144-3p, hsa-miR-4433a-3p, hsa-miR-409-3p, hsa-miR-203b-3p, hsa-miR-452-3p, hsa-miR-4516, hsa-miR-485-5p, hsa-miR-27a-5p, hsa-miR-8073, hsa-miR-34b-5p, hsa-miR-147a, hsa-miR-185-3p, hsa-miR-6866-3p, hsa-miR-6845-5p, hsa-miR-6076, hsa-miR-5587-3p, hsa-miR-214-5p, hsa-miR-4779,
hsa-miR-1827, hsa-miR-4430, hsa-miR-18b-5p, hsa-miR-142-5p, hsa-miR-340-5p, hsa-miR-3189-5p, hsa-miR-1224-3p, hsa-miR-26a-2-3p, hsa-miR-1470, hsa-miR-4527, hsa-miR-3934-5p, hsa-miR-4756-3p, hsa-miR-3074-5p, hsa-miR-503-5p, hsa-miR-8055, hsa-miR-6862-5p, hsa-miR-106a-5p, hsa-miR-3622a-5p, hsa-miR-6769a-5p, hsa-miR-4652-3p, hsa-miR-374c-5p, hsa-miR-363-3p, hsa-miR-520e-3p, hsa-miR-520b-3p, hsa-miR-891b,
hsa-miR-6729-3p, hsa-miR-30c-1-3p, hsa-miR-6873-3p, hsa-miR-296-5p, hsa-miR-32-3p, hsa-miR-8053, hsa-miR-548e-5p, hsa-miR-7152-5p, hsa-miR-6809-5p, hsa-miR-4725-5p, hsa-miR-574-3p, hsa-miR-2116-3p, hsa-miR-32-5p, hsa-miR-1178-3p, hsa-miR-5010-3p, hsa-miR-744-3p, hsa-miR-3191-5p, hsa-miR-29a-5p, hsa-miR-1245b-3p, hsa-miR-300, hsa-miR-5007-5p, hsa-miR-373-3p, hsa-miR-6717-5p, hsa-miR-363-5p, hsa-miR-6890-3p,
hsa-miR-3660, hsa-miR-423-5p, hsa-miR-6826-5p, hsa-miR-548at-5p, hsa-miR-199a-5p, hsa-miR-520f-5p, hsa-miR-744-5p, hsa-miR-146b-5p, hsa-miR-1296-5p, hsa-miR-452-5p, hsa-miR-199b-3p, hsa-miR-6849-3p, hsa-miR-6847-5p, hsa-miR-17-5p, hsa-miR-125b-5p, hsa-miR-221-5p, hsa-miR-451b, hsa-miR-199b-5p, hsa-miR-302d-3p, hsa-miR-661, hsa-miR-3173-3p, hsa-miR-6817-3p, hsa-miR-675-5p, hsa-miR-577, hsa-miR-6742-3p,
hsa-miR-493-5p, hsa-miR-3116, hsa-miR-9-3p, hsa-miR-367-3p, hsa-miR-4719, hsa-miR-187-3p, hsa-miR-3121-3p, hsa-miR-8057, hsa-miR-106b-5p, hsa-miR-1247-3p, hsa-miR-1915-3p, hsa-miR-4712-3p, hsa-miR-3147, hsa-miR-4666a-3p, hsa-let-7b-5p, hsa-miR-183-5p, hsa-miR-6797-3p, hsa-miR-892a, hsa-miR-1304-3p, hsa-miR-4524b-5p, hsa-miR-656-3p, hsa-miR-6886-3p, hsa-miR-4747-3p, hsa-miR-6797-5p, hsa-miR-7106-3p,
hsa-miR-6720-5p, hsa-miR-5196-5p, hsa-miR-5582-5p, hsa-miR-4742-3p, hsa-miR-5690, hsa-miR-3675-5p, hsa-miR-548q, hsa-miR-4722-5p, hsa-miR-7111-5p, hsa-miR-6764-3p, hsa-miR-548n, hsa-miR-6847-3p, hsa-miR-454-3p, hsa-miR-519e-5p, hsa-miR-6821-3p, hsa-miR-1277-5p, hsa-miR-6771-5p, hsa-miR-3609, hsa-miR-4505, hsa-miR-548as-3p, hsa-miR-5093, hsa-miR-1182, hsa-miR-153-5p, hsa-miR-374a-5p, hsa-miR-133a-3p,
hsa-miR-184, hsa-miR-4746-3p, hsa-miR-455-5p, hsa-miR-7113-5p, hsa-miR-101-3p, hsa-miR-8068, hsa-miR-6741-5p, hsa-miR-5186, hsa-miR-7158-3p, hsa-miR-581, hsa-miR-151a-5p, hsa-miR-2054, hsa-miR-128-3p, hsa-miR-4436a, hsa-miR-4521, hsa-miR-3529-3p, hsa-miR-107, hsa-miR-4261, hsa-miR-466, hsa-miR-30a-5p, hsa-miR-30b-3p, hsa-miR-520g-3p, hsa-miR-200c-3p, hsa-miR-548t-5p, hsa-miR-21-5p,
hsa-miR-548x-3p, hsa-miR-301b-3p, hsa-miR-3689a-3p, hsa-miR-302a-3p, hsa-miR-633, hsa-miR-1267, hsa-miR-148a-5p, hsa-miR-374b-5p, hsa-miR-329-5p, hsa-miR-512-3p, hsa-miR-4750-3p, hsa-miR-3666, hsa-miR-4726-3p, hsa-miR-1-3p, hsa-miR-10b-5p, hsa-miR-1285-3p, hsa-miR-519a-3p, hsa-miR-4423-3p, hsa-miR-6752-3p, hsa-miR-605-3p, hsa-miR-424-5p, hsa-miR-144-5p, hsa-miR-92b-3p, hsa-miR-151b, hsa-miR-612,
hsa-miR-137-3p, hsa-miR-4799-3p, hsa-miR-4789-3p, hsa-miR-30d-5p, hsa-miR-515-5p, hsa-miR-491-5p, hsa-miR-1913, hsa-miR-129-1-3p, hsa-miR-5588-3p, hsa-miR-3689b-3p, hsa-miR-205-5p, hsa-miR-3661, hsa-miR-641, hsa-miR-6731-3p, hsa-miR-1468-3p, hsa-miR-26b-5p, hsa-miR-455-3p, hsa-miR-193a-3p, hsa-miR-4292, hsa-miR-216b-5p, hsa-miR-3650, hsa-miR-4716-3p, hsa-miR-338-5p, hsa-miR-136-3p, hsa-miR-7153-5p,
hsa-miR-367-5p, hsa-miR-6860, hsa-miR-124-3p, hsa-miR-580-3p, hsa-miR-133a-5p, hsa-miR-16-5p, hsa-miR-6807-5p, hsa-miR-520d-3p, hsa-miR-2114-5p, hsa-miR-6721-5p, hsa-miR-4757-3p, hsa-miR-4325, hsa-miR-6770-5p, hsa-miR-4486, hsa-miR-18a-3p
